microRNA set: GUAGUGA
Species: Homo sapiens
Database: miEAA, miRBase Seed family mature

microRNAs (1):
hsa-miR-6073
